# thorax

Organism: Drosophila melanogaster
Source: FlyEnrichr library Anatomy GeneRIF
Set type: genes linked to the term through PubMed papers that mention both

Genes (43):
Marcal1, salm, wg, bi, sd, mirr, Mmp1, CycE, rn, hh, sqz, put, Doc3, Rap1, ds, N, tn, Egfr, spg, Dll, tup, pk, Akap200, mop, hth,
yki, mib2, dpp, zip, nmo, en, mei-41, Myc, Ubx, Pkn, Doc1, nab, Scr, Stat92E, zfh2, up, ara, Doc2
